icam5
Homo sapiens, Harmonizome dataset GeneRIF Biological Term Annotations

intercellular adhesion molecule 5, telencephalin. The protein encoded by this gene is a member of the intercellular adhesion molecule (ICAM) family. All ICAM proteins are type I transmembrane glycoproteins, contain 2-9 immunoglobulin-like C2-type domains, and bind to the leukocyte adhesion LFA-1 protein. This protein is expressed on the surface of telencephalic neurons and displays two types of adhesion activity, homophilic binding between neurons and heterophilic binding between neurons and leukocytes. It may be a critical component in neuron-microglial cell interactions in the course of normal development or as part of neurodegenerative diseases. [provided by RefSeq, Jul 2008] (NCBI Entrez Gene Database, 7087)

Set type: biological term
Association: gene-biological term associations from literature-supported statements describing functions of genes
Measurement: association by literature curation

Genes (3):
- ACTN1 (actinin alpha 1)
- ICAM1 (intercellular adhesion molecule 1)
- ICAM5 (intercellular adhesion molecule 5)
